ZNF579 (zinc finger protein 579)
Homo sapiens, ChEA3 tissue library, heart

Content: genes co-expressed with the factor in samples of this tissue

Co-expressed genes (300):
SAC3D1, ELOB, MRPL14, MIER2, LAGE3, DPM3, CDC34, RNF7, GET4, TIMM13, NAA10, CHMP4B, PSENEN, TIMM29, C1orf35, TXNL4A, REXO4, GADD45GIP1, TMEM134, MRPS12, CHCHD1, TMEM160, POLR2E, DCTPP1, SAMD1,
PSMA7, CSNK2B, DNPH1, SNU13, LSM4, BRI3, MIEN1, BRK1, COMMD5, METTL26, TRAPPC5, JTB, POLR2L, PIAS4, MAP2K7, ANAPC11, CUTA, NELFE, ABHD17A, NR2C2AP, MRPL52, SNAPC2, BCAR1, MRPS34, ABT1,
ROMO1, SELENOH, NXT1, CLPP, PFDN2, AP4M1, URM1, SPOUT1, PAQR4, DNLZ, RNASEH2C, CDIP1, DDX54, POLR2F, TRABD, PIP4P1, ZNF787, FUZ, MRPL11, STK16, DDA1, MAP2K2, ATG4B, RPUSD1, NELFB,
RAB24, ANTKMT, RBM42, SSNA1, CHLSN, MRPL10, RNF187, FAM89B, ACD, RPP21, MBD3, CXXC5, METRN, TPRN, POLR2J, INTS15, UBA52, CMTM3, MEA1, FDX2, NSUN5, RP4-583P15.15, RPL36, SCAND1, CD2BP2,
C8orf82, FBXL15, APEX2, ZDHHC8, PPT2, NDUFC2, TOLLIP, RPL35, ECI1, REXO1, MPV17L2, UXT, SH3GLB2, TRMT112, MARCHF9, JAGN1, POLR3H, CHMP1A, SLC2A8, ZNF428, APRT, SDHAF1, PARK7, MCRIP1, BLOC1S4,
HNRNPA0, ARPC4, YIPF2, AGAP3, DPM2, KLF16, DUS1L, TMEM11, METRNL, SIVA1, TIMM22, MRPL28, VPS4A, GEMIN7, MRPS21, GALK1, RPUSD2, HINT1, NUDC, WDR83OS, GPANK1, SART1, MCAT, PRELID1, PPP1R37,
RPL10, MRPL43, MIF4GD, ODAD3, VPS72, C19orf53, CTDP1, OAZ1, SF3B5, KHSRP, RAB11B, LSM2, HSPBP1, SIRT6, SSBP4, TIMM17B, LRP3, CNP, POLE4, ATP6V0B, BACC1, SLC39A3, SURF2, SPCS2, SORBS3,
VPS28, EMC8, GTPBP6, PGAP6, CD320, CIB1, APEH, ZNHIT1, CTDNEP1, NME3, UBALD1, LRRC47, HRAS, MRPL57, ZC3H3, YDJC, JUND, SIGIRR, LAMTOR1, MZT2B, RFX1, ZFTRAF1, RABL6, TIGD5, FUOM,
RABAC1, R3HDM4, DGCR6L, RFNG, ZNF598, DRAP1, INAFM1, SLC66A2, NHP2, ZNF580, TRIR, GNB2, PWWP2B, RCE1, UCK1, EMD, TBCB, RPS19BP1, MRPS26, COASY, LYPLA2, TSSC4, MTHFS, ECE2, MPND,
ZFYVE19, THOP1, ABHD8, HTRA2, VARS2, SCAF1, FBRSL1, POMC, OXLD1, EHD1, EIF3F, KRTCAP2, CCDC184, VWA1, NFKBIL1, PPP1R14B, ERP29, ARL3, RNF181, PTDSS2, PSMB5, TUSC1, PFDN1, NOSIP, EIF3G,
GIPC1, HGH1, CCDC106, CORO1B, ATG4D, SGSM3, PDRG1, ZNF771, RNF113A, PUF60, NUDT16L1, RHEB, TSEN34, EID2, PGP, SRP14, EGLN2, PPP1CA, SSU72, TOMM22, PUSL1, FKBP8, MRPL51, ARF5, LENG9,
LRFN3, OGFOD3, HSPE1, PCGF2, RPS16, GNL1, TRAPPC2L, COMMD6, RTRAF, TBL3, NR2F6, PAXX, AKAP17A, AURKAIP1, SDR39U1, MTG1, GIT1, MLST8, CIAO2B, XKR8, SLC33A2, GTPBP3, CRTC1, TIMM10, CIAPIN1
